cone-rod dystrophy 10
Homo sapiens, Rat Genome Database disease ontology annotations

A cone-rod dystrophy that has material basis in compound heterozygous mutation in the SEMA4A gene on chromosome 1q22.

Identifier: DOID:0111017
Synonyms: CORD10
Parent terms: is a cone-rod dystrophy; is a retinitis pigmentosa
Evidence codes: EXP inferred from experiment; IAGP association of genotype and phenotype

Genes annotated directly (1):
- SEMA4A (semaphorin 4A): EXP from CTD; IAGP from ClinVar; IAGP from OMIM; 2 more
